Organism: Homo sapiens
Source: Enrichr library DisGeNET
Set type: genes associated with a disease
Resource: https://www.disgenet.org

Genes (58):
- AUH (AU RNA binding methylglutaconyl-CoA hydratase)
- GBA2 (glucosylceramidase beta 2)
- NOTCH3 (notch receptor 3)
- ALS2 (alsin Rho guanine nucleotide exchange factor ALS2)
- TBP (TATA-box binding protein)
- VANGL2 (VANGL planar cell polarity protein 2)
- TGFB1 (transforming growth factor beta 1)
- MNX1 (motor neuron and pancreas homeobox 1)
- COL3A1 (collagen type III alpha 1 chain)
- TYROBP (transmembrane immune signaling adaptor TYROBP)
- HTR2A (5-hydroxytryptamine receptor 2A)
- COL1A1 (collagen type I alpha 1 chain)
- RTN2 (reticulon 2)
- DCN (decorin)
- SPG7 (SPG7 matrix AAA peptidase subunit, paraplegin)
- LRIG2 (leucine rich repeats and immunoglobulin like domains 2)
- PDGFRB (platelet derived growth factor receptor beta)
- HTRA1 (HtrA serine peptidase 1)
- HPSE2 (heparanase 2 (inactive))
- TRPV4 (transient receptor potential cation channel subfamily V member 4)
- SLC9A6 (solute carrier family 9 member A6)
- FUZ (fuzzy planar cell polarity protein)
- VIP (vasoactive intestinal peptide)
- ARSA (arylsulfatase A)
- AP5Z1 (adaptor related protein complex 5 subunit zeta 1)
- WASHC5 (WASH complex subunit 5)
- PRDM8 (PR/SET domain 8)
- ABCD1 (ATP binding cassette subfamily D member 1)
- PANK2 (pantothenate kinase 2)
- TTR (transthyretin)
- A2M (alpha-2-macroglobulin)
- GJC2 (gap junction protein gamma 2)
- KIF5A (kinesin family member 5A)
- TREM2 (triggering receptor expressed on myeloid cells 2)
- VIPR1 (vasoactive intestinal peptide receptor 1)
- ZFYVE26 (zinc finger FYVE-type containing 26)
- ATL1 (atlastin GTPase 1)
- ATXN10 (ataxin 10)
- HEXB (hexosaminidase subunit beta)
- CHMP2B (charged multivesicular body protein 2B)
- GBE1 (1,4-alpha-glucan branching enzyme 1)
- SCN9A (sodium voltage-gated channel alpha subunit 9)
- NPY (neuropeptide Y)
- SLC20A2 (solute carrier family 20 member 2)
- HSPD1 (heat shock protein family D (Hsp60) member 1)
- CYP7B1 (cytochrome P450 family 7 subfamily B member 1)
- NIPA1 (NIPA magnesium transporter 1)
- PSAP (prosaposin)
- PDGFB (platelet derived growth factor subunit B)
- PEX11B (peroxisomal biogenesis factor 11 beta)
- IGHMBP2 (immunoglobulin mu DNA binding protein 2)
- HMBS (hydroxymethylbilane synthase)
- SLC16A2 (solute carrier family 16 member 2)
- SPAST (spastin)
- FLVCR1 (FLVCR choline and heme transporter 1)
- SPG11 (SPG11 vesicle trafficking associated, spatacsin)
- RETREG1 (reticulophagy regulator 1)
- FMR1 (fragile X messenger ribonucleoprotein 1)

Gene set: Urinary Incontinence
